# CAMTA1 (calmodulin binding transcription activator 1)

Organism: Homo sapiens
Source: ChEA3 tissue library, osteoblast
Content: genes co-expressed with the factor in samples of this tissue

Co-expressed genes (300):
NDUFC2, MRPL20, RPP21, CWC15, EMC6, TOMM5, NEDD8, ZNF593, MRPS21, CHCHD5, NDUFAF2, BOLA2, CMC1, SURF2, ATP5ME, NDUFA6, ANAPC11, POLR2I, LSM6, GON7, RPL26L1, TMEM141, CHCHD1, MRPL53, MRPL36,
IFI27L2, MAGOH, TBCA, PET100, BOLA2B, NDUFB8, UQCR10, MRPL40, NDUFS6, C19orf53, MRPL18, NDUFA2, NDUFV2, TIMM10, NDUFA1, TIMM17B, BOLA3, UQCC3, CKLF, COA4, NDUFA7, ANKRD39, RANGRF, COPS9, MRPL55,
PFDN6, FIS1, IFI27L1, COX6B1, NDUFA11, MIEN1, COX16, PXMP2, MRPL1, MTHFS, UQCR11, MRPS17, RPS19BP1, NDUFB7, MRPL23, MRPL27, TMEM256, NDUFB4, MRPL51, CCDC167, EXOSC3, UQCC4, CENPW, MICOS13, COX6A1,
EXOSC4, NDUFS5, RBX1, NDUFB6, PPIH, CIAO2B, MRPL47, MRPL14, ATP5MJ, MRPS28, SS18L2, UQCRH, NDUFB10, DDT, NDUFB11, RP11-345J4.5, TOMM6, NAA38, RGS10, GADD45GIP1, LAMTOR5, RPS17, DPY30, TZMP1, BLOC1S1,
DMAC1, SNRPG, FDX2, C16orf95, POLR1H, RP9, COA6, H2BC9, ATP5PO, UQCC5, PTRHD1, MND1, C12orf57, RPL39L, CISD3, NDUFB3, MAIP1, RNF7, ROMO1, RPL36AL, FUOM, LYSMD2, COX7A2, COX17, SWI5,
LAGE3, APIP, MRPL57, LAMTOR4, RPS15A, UXT, DCXR, TPRKB, HINT2, RP11-452G18.2, UBL5, MRPL54, PTPMT1, TMA7, DNPH1, GTF2A2, SIVA1, SMIM26, EDF1, MRPL32, ATOX1, RPL32, SNRPC, COX7B, TIMM8B,
HNRNPA1L3, TRIM7, CENPS, SF3B6, ATP5PD, NDUFB2, LSM7, POLR3K, LAMTOR2, RPL41, MRPL33, S100A3, KRABD1, RPL38, TXNDC17, YBEY, COX14, RPL31, POLR2K, MRPL13, RPL30, RPA3, S100A2, MRPS22, ZNHIT3,
CKS2, ATP5IF1, ALKBH7, NDUFA8, MZT2A, DPM3, MRPS33, TEX30, SNRPE, SARNP, LSM3, MEA1, SDHAF3, SLX9, SMDT1, OIP5, MALSU1, SELENOK, NOL7, COXFA4, C8orf88, C9orf40, HSCB, ATP5PF, FAM216A,
TMEM258, TEN1, ATP5MK, SELENOH, MRPL34, CMC2, PDCD5, RPS24, RPS21, UBE2T, SF3B5, DYNLT2B, TMEM208, SNRPD1, STRA13, ZSWIM7, CATSPER1, PFDN4, BID, MRPL46, COX7C, UQCRQ, ITGAE, ELOB, MRPL16,
ZNHIT1, NDUFC1, PFDN2, NDUFA13, MRPL52, HINT1, ARL16, SPATA24, NFU1, PTRH2, AC245100.1, HDDC3, POLR2J, ARL6IP4, BCCIP, TMSB15B, LENG1, SSBP1, RBMX2, PAM16, DPM1, RPS2P46, RPL37A, SDHB, MRPL41,
ENY2, MAGOHB, SNRPD3, MICOS10, ISOC2, KGD4, LRR1, CENPQ, CDC26, PI3, TRIAP1, SEC11A, C11orf98, SLIRP, GCHFR, ZMAT5, MIX23, DBI, MRPS18A, NSA2, AAMDC, MZT2B, FMC1, EXOSC1, LSM5,
FAU, MRPS24, CCL11, HSPE1, AC090498.1, SOD1, CHCHD4, TREM2, NDUFA3, SCNM1, SRP14, MRPS14, TMEM54, ARL3, TMEM160, AURKAIP1, PRADC1, NDUFS4, CCDC51, ATP5MG, RAB5IF, NUDT1, TMEM126A, SNRPF, PRDX5
